microRNA set: NAD+-protein-serine ADP-ribosyltransferase activity (GO:0140805)
Species: Mus musculus
Database: miEAA, GO Annotations indirect mature

microRNAs (1):
mmu-miR-7a-5p
